# cellular response to brain-derived neurotrophic factor stimulus

Organism: Macaca mulatta
Source: Gene Ontology annotations
Aspect: biological process
Evidence codes: IBA biological aspect of ancestor; IEA electronic annotation

A process that results in a change in state or activity of a cell (in terms of movement, secretion, enzyme production, gene expression, etc.) as a result of a brain-derived neurotrophic factor stimulus.

Genes annotated directly (4):
- NTRK2 (neurotrophic receptor tyrosine kinase 2): involved in, IBA
- WASF1 (WASP family member 1): involved in, IEA
- TMEM108 (transmembrane protein 108): involved in, IEA
- SH3GL2 (SH3 domain containing GRB2 like 2, endophilin A1): involved in, IEA

Identifier: GO:1990416
Synonyms: cellular response to BDNF stimulus
Parent terms: is a cellular response to nerve growth factor stimulus
